# neuron (part 3 of 3)

Organism: Caenorhabditis elegans
Source: Alliance of Genome Resources curated wild-type expression
Further genes annotated only to more specific terms: 2395

Major cell type of nervous tissue, specialized for transmission of information in the form of patterns of impulses.

Genes expressed here, continued:
- rpy-1: (Nematoda Life Stage, in situ reporter) PMID:15723795
- rsd-3: (Nematoda Life Stage, in situ reporter) PMID:27306325
- rsf-1 (Ras association domain-containing protein 1 homolog): (Nematoda Life Stage, in situ reporter) PMID:23294242
- rsp-8: (Nematoda Life Stage, in situ reporter) PMID:15338614
- rsy-1: (Nematoda Life Stage, in situ reporter) PMID:19286562
- rtfo-1: (Nematoda Life Stage, in situ reporter) PMID:15338614
- rund-1: (Nematoda Life Stage, in situ reporter) PMID:24698274
- sacy-1: (Nematoda Life Stage, in situ reporter) PMID:27153157
- sad-1: (Nematoda Life Stage, in situ reporter) PMID:31322498; (Nematoda Life Stage, in situ reporter) PMID:15338614
- sax-3: (Nematoda Life Stage, in situ reporter) PMID:9458046; (Nematoda Life Stage, in situ reporter) PMID:33378642; 2 more
- sax-7: (Nematoda Life Stage, in situ reporter) PMID:24120131; (Nematoda Life Stage, in situ reporter) PMID:30555000; 1 more
- sbp-1 (Processed sterol regulatory element binding protein sbp-1): (Nematoda Life Stage, in situ reporter) PMID:26430702
- sbt-1: (Nematoda Life Stage, in situ reporter) PMID:16049479
- scd-1: (Nematoda Life Stage, in situ reporter) PMID:15338614
- scd-2: (Nematoda Life Stage, in situ reporter) PMID:21414922
- scrm-3: (Nematoda Life Stage, in situ reporter) PMID:11997343
- sdha-1: (Nematoda Life Stage, in situ reporter) PMID:15338614
- sea-2: (Nematoda Life Stage, in situ reporter) PMID:17284674
- sek-1: (Nematoda Life Stage, in situ reporter) PMID:11751572
- sel-11: (Nematoda Life Stage, in situ reporter) PMID:36924492
- sel-9: (Nematoda Life Stage, in situ reporter) PMID:15338614
- selt-1.1: (all stages Ce, in situ reporter) PMID:28347729
- sem-4 (Spalt-like protein sem-4): (Nematoda Life Stage, in situ reporter) PMID:29553368
- sem-5 (Sex muscle abnormal protein 5): (Nematoda Life Stage, in situ reporter) PMID:16495308; (Nematoda Life Stage, in situ reporter) PMID:17411345
- ser-3: (Nematoda Life Stage, in situ reporter) PMID:22124329; (Nematoda Life Stage, in situ reporter) PMID:30988167
- ser-4: (Nematoda Life Stage, RNA in situ) PMID:30150774
- ser-6: (Nematoda Life Stage, in situ reporter) PMID:30988167
- serp-1.1: (Nematoda Life Stage, in situ reporter) PMID:15338614
- set-11: (Nematoda Life Stage, RNA in situ) PMID:29702639
- set-14 (SET domain-containing protein 14): (Nematoda Life Stage, RNA in situ) PMID:29702639
- set-15: (Nematoda Life Stage, RNA in situ) PMID:29702639
- set-16: (Nematoda Life Stage, RNA in situ) PMID:29702639
- set-17: (Nematoda Life Stage, RNA in situ) PMID:29702639
- set-2: (Nematoda Life Stage, RNA in situ) PMID:29702639
- set-25: (Nematoda Life Stage, RNA in situ) PMID:29702639
- set-26: (Nematoda Life Stage, RNA in situ) PMID:29702639
- set-3: (Nematoda Life Stage, RNA in situ) PMID:29702639
- set-4: (Nematoda Life Stage, RNA in situ) PMID:29702639
- sft-4: (Nematoda Life Stage, in situ reporter) PMID:15533247
- shc-1: (Nematoda Life Stage, in situ reporter) PMID:18809575
- shl-1: (Nematoda Life Stage, in situ reporter) PMID:11997343
- shn-1: (Nematoda Life Stage, immunohistochemistry) PMID:15013747
- siah-1: (Nematoda Life Stage, in situ reporter) PMID:15338614
- sid-5: (Nematoda Life Stage, immunohistochemistry) PMID:22981770
- sir-2.1: (Nematoda Life Stage, in situ reporter) PMID:16280150
- sir-2.2: (Nematoda Life Stage, in situ reporter) PMID:15338614
- skr-1: (Nematoda Life Stage, in situ reporter) PMID:27776126
- sli-1: (Nematoda Life Stage, in situ reporter) PMID:23271977
- slo-1: (Nematoda Life Stage, in situ reporter) PMID:20865173; (Nematoda Life Stage, in situ reporter) PMID:20700105
- slo-2: (Nematoda Life Stage, in situ reporter) PMID:17606643; (Nematoda Life Stage, immunohistochemistry) PMID:10564810
- smd-1: (Nematoda Life Stage, in situ reporter) PMID:15449707
- smf-1: (Nematoda Life Stage, in situ reporter) PMID:19785996
- smf-3: (Nematoda Life Stage, in situ reporter) PMID:19785996
- smg-2: (Nematoda Life Stage, in situ reporter) PMID:28276441; (Nematoda Life Stage, in situ reporter) PMID:15338614
- smg-4: (Nematoda Life Stage, in situ reporter) PMID:11997343
- smim-14: (Nematoda Life Stage, in situ reporter) PMID:24098140
- smn-1: (Nematoda Life Stage, in situ reporter) PMID:10545592
- snap-29: (Nematoda Life Stage, in situ reporter) PMID:21545795
- snb-1: (Nematoda Life Stage, in situ reporter) PMID:15338614; (Nematoda Life Stage, immunohistochemistry) PMID:9412487
- snf-3: (Nematoda Life Stage, in situ reporter) PMID:24212673
- sng-1: (Nematoda Life Stage, in situ reporter) PMID:16698939
- snt-1: (Nematoda Life Stage, in situ reporter) PMID:17321753
- snt-4: (Nematoda Life Stage, in situ reporter) PMID:15338614
- soap-1: (Nematoda Life Stage, in situ reporter) PMID:15338614
- sox-4 (Sex-determining region Y protein): (Nematoda Life Stage, in situ reporter) PMID:26153233
- spg-20: (Nematoda Life Stage, in situ reporter) PMID:15338614
- sphk-1: (Nematoda Life Stage, in situ reporter) PMID:22588719
- spr-4 (Suppressor of presenilin protein 4): (Nematoda Life Stage, in situ reporter) PMID:24670762
- sqr-1 (G-protein coupled receptors family 1 profile domain-containing protein;Putative G-protein coupled receptor F59B2.13): (Nematoda Life Stage, RNA in situ) PMID:7581456
- sqst-1: (Nematoda Life Stage, in situ reporter) PMID:15338614
- sra-11: (Nematoda Life Stage, in situ reporter) PMID:33378642
- sra-17: (Nematoda Life Stage, in situ reporter) PMID:24782565
- sra-23: (Nematoda Life Stage, in situ reporter) PMID:29293491
- sra-28: (Nematoda Life Stage, in situ reporter) PMID:29293491
- srab-12: (Nematoda Life Stage, in situ reporter) PMID:15338614
- srab-14: (Nematoda Life Stage, in situ reporter) PMID:15338614; (Nematoda Life Stage, in situ reporter) PMID:17606643
- srab-21: (Nematoda Life Stage, in situ reporter) PMID:15338614
- srab-24: (Nematoda Life Stage, in situ reporter) PMID:17606643
- srab-4 (Serpentine Receptor, class AB (Class A-like)): (Nematoda Life Stage, in situ reporter) PMID:15618405
- srab-8: (Nematoda Life Stage, in situ reporter) PMID:29293491
- srb-16: (Nematoda Life Stage, in situ reporter) PMID:15338614
- srbc-58: (Nematoda Life Stage, in situ reporter) PMID:29293491
- srd-11: (Nematoda Life Stage, in situ reporter) PMID:29293491
- srd-33: (Nematoda Life Stage, in situ reporter) PMID:17606643
- sre-1: (Nematoda Life Stage, in situ reporter) PMID:17606643
- sre-22: (Nematoda Life Stage, in situ reporter) PMID:15338614
- sre-23: (Nematoda Life Stage, in situ reporter) PMID:15338614
- sre-27: (Nematoda Life Stage, in situ reporter) PMID:29293491
- srg-13 (Serpentine receptor class gamma-13): (Nematoda Life Stage, in situ reporter) PMID:15338614
- srg-2: (Nematoda Life Stage, in situ reporter) PMID:7585938
- srg-29: (Nematoda Life Stage, in situ reporter) PMID:29293491
- srg-30: (Nematoda Life Stage, in situ reporter) PMID:17606643
- srg-36: (Nematoda Life Stage, in situ reporter) PMID:21849976
- srg-37: (Nematoda Life Stage, in situ reporter) PMID:21849976
- srg-9: (Nematoda Life Stage, in situ reporter) PMID:17606643; (Nematoda Life Stage, in situ reporter) PMID:29293491
- srgp-1: (Nematoda Life Stage, immunohistochemistry) PMID:21059849; (Nematoda Life Stage, in situ reporter) PMID:15338614
- srh-139 (Serpentine Receptor, class H): (Nematoda Life Stage, in situ reporter) PMID:24782565
- srh-182: (Nematoda Life Stage, in situ reporter) PMID:17606643
- srh-277: (Nematoda Life Stage, in situ reporter) PMID:29293491
- srh-62: (Nematoda Life Stage, in situ reporter) PMID:29293491
- srh-68: (Nematoda Life Stage, in situ reporter) PMID:24782565
- srh-71 (Serpentine Receptor, class H): (Nematoda Life Stage, in situ reporter) PMID:29293491
- sri-39: (Nematoda Life Stage, in situ reporter) PMID:29293491
- sri-5 (Serpentine Receptor, class H;Serpentine Receptor, class T): (Nematoda Life Stage, in situ reporter) PMID:29293491
- srj-20: (Nematoda Life Stage, in situ reporter) PMID:29293491
- srj-21: (Nematoda Life Stage, in situ reporter) PMID:29293491
- srj-24: (Nematoda Life Stage, in situ reporter) PMID:33378642
- srj-38: (Nematoda Life Stage, in situ reporter) PMID:29293491
- srj-4: (Nematoda Life Stage, in situ reporter) PMID:29293491
- srm-2: (Nematoda Life Stage, in situ reporter) PMID:29293491
- srm-3: (Nematoda Life Stage, in situ reporter) PMID:29293491
- srr-9: (Nematoda Life Stage, in situ reporter) PMID:29293491
- srsx-27: (Nematoda Life Stage, in situ reporter) PMID:29293491
- srsx-34: (Nematoda Life Stage, in situ reporter) PMID:17606643
- srsx-38: (Nematoda Life Stage, in situ reporter) PMID:29293491
- srt-63: (Nematoda Life Stage, in situ reporter) PMID:17606643
- sru-27: (Nematoda Life Stage, in situ reporter) PMID:17606643
- sru-8: (Nematoda Life Stage, in situ reporter) PMID:29293491
- srv-21: (Nematoda Life Stage, in situ reporter) PMID:29293491
- srw-139: (Nematoda Life Stage, in situ reporter) PMID:17606643
- srw-85: (Nematoda Life Stage, in situ reporter) PMID:17606643
- srx-1: (Nematoda Life Stage, in situ reporter) PMID:29293491
- srx-22: (Nematoda Life Stage, in situ reporter) PMID:29293491
- srx-76: (Nematoda Life Stage, in situ reporter) PMID:17606643
- srxa-7 (G_PROTEIN_RECEP_F1_2 domain-containing protein): (Nematoda Life Stage, in situ reporter) PMID:15338614
- srz-103: (Nematoda Life Stage, in situ reporter) PMID:33378642
- srz-66: (Nematoda Life Stage, in situ reporter) PMID:29293491
- stdh-1 (Putative steroid dehydrogenase 1): (Nematoda Life Stage, in situ reporter) PMID:23312285; (Nematoda Life Stage, in situ reporter) PMID:15338614
- stg-1 (STarGazin (mammalian calcium channel) homolog): (Nematoda Life Stage, in situ reporter) PMID:18817737; (Nematoda Life Stage, in situ reporter) PMID:16818877
- stg-2: (Nematoda Life Stage, in situ reporter) PMID:18817737
- stn-1: (Nematoda Life Stage, in situ reporter) PMID:15338614; (Nematoda Life Stage, in situ reporter) PMID:14499607
- stn-2 (PDZ domain-containing protein): (Nematoda Life Stage, in situ reporter) PMID:18791240
- str-123: (Nematoda Life Stage, in situ reporter) PMID:29293491
- str-130: (Nematoda Life Stage, in situ reporter) PMID:29293491
- str-236: (Nematoda Life Stage, in situ reporter) PMID:29293491
- str-90: (Nematoda Life Stage, in situ reporter) PMID:29293491
- sulp-1: (Nematoda Life Stage, in situ reporter) PMID:15814591
- sumv-1: (Nematoda Life Stage, in situ reporter) PMID:24882710
- sup-24: (adult Ce, in situ reporter) PMID:27560950; (L4 larva Ce, in situ reporter) PMID:27560950
- sup-33: (L4 larva Ce, in situ reporter) PMID:27560950
- sup-34: (L4 larva Ce, in situ reporter) PMID:27560950
- sup-37 (C2H2-type domain-containing protein): (Nematoda Life Stage, in situ reporter) PMID:17284674
- sup-5: (L4 larva Ce, in situ reporter) PMID:27560950; (adult Ce, in situ reporter) PMID:27560950
- sup-7: (adult Ce, in situ reporter) PMID:27560950; (L4 larva Ce, in situ reporter) PMID:27560950
- sup-9: (Nematoda Life Stage, in situ reporter) PMID:11301195
- sur-5: (Nematoda Life Stage, in situ reporter) PMID:9671465
- sur-7: (Nematoda Life Stage, in situ reporter) PMID:14685271
- sut-1: (Nematoda Life Stage, immunohistochemistry) PMID:17576746
- svh-2: (Nematoda Life Stage, in situ reporter) PMID:22388962
- svh-5: (Nematoda Life Stage, in situ reporter) PMID:17244357
- swan-1: (Nematoda Life Stage, in situ reporter) PMID:16980389
- syd-1: (Nematoda Life Stage, in situ reporter) PMID:12379863
- syd-2: (Nematoda Life Stage, in situ reporter) PMID:10517634; (Nematoda Life Stage, immunohistochemistry) PMID:10517634
- syd-9: (Nematoda Life Stage, in situ reporter) PMID:17606643; (Nematoda Life Stage, immunohistochemistry) PMID:16803962; 1 more
- sydn-1: (Nematoda Life Stage, immunohistochemistry) PMID:28087624
- syx-2: (Nematoda Life Stage, in situ reporter) PMID:32668210
- T04B8.5: (Nematoda Life Stage, in situ reporter) PMID:15338614
- T10B11.6: (Nematoda Life Stage, in situ reporter) PMID:15338614; (Nematoda Life Stage, in situ reporter) PMID:21611156
- T14B1.1: (Nematoda Life Stage, RNA in situ) PMID:7581456
- T15B7.15: (Nematoda Life Stage, in situ reporter) PMID:20430011
- T22D1.3: (Nematoda Life Stage, in situ reporter) PMID:15338614
- T26E3.4: (adult Ce, in situ reporter) PMID:20226563; (larva Ce, in situ reporter) PMID:20226563
- T28B8.1: (Nematoda Life Stage, in situ reporter) PMID:17284674
- T28C12.5: (Nematoda Life Stage, expression assay) PMID:15028283
- T28C6.7: (Nematoda Life Stage, in situ reporter) PMID:15338614
- T28D9.1: (Nematoda Life Stage, in situ reporter) PMID:15338614
- tag-120: (Nematoda Life Stage, in situ reporter) PMID:15533247
- tag-123: (Nematoda Life Stage, in situ reporter) PMID:15533247
- tag-196: (Nematoda Life Stage, in situ reporter) PMID:15338614
- tag-250: (Nematoda Life Stage, in situ reporter) PMID:11997343
- tag-52: (Nematoda Life Stage, in situ reporter) PMID:15338614
- tax-6: (Nematoda Life Stage, in situ reporter) PMID:17673661
- tba-1: (Nematoda Life Stage, in situ reporter) PMID:8589736
- tba-2 (Tubulin alpha-2 chain): (Nematoda Life Stage, in situ reporter) PMID:8263934
- tbb-2: (Nematoda Life Stage, immunohistochemistry) PMID:14565976
- tbc-10: (Nematoda Life Stage, in situ reporter) PMID:15338614
- tbc-18: (Nematoda Life Stage, in situ reporter) PMID:15338614
- tbc-7: (adult Ce, in situ reporter) PMID:37058536; (larva Ce, in situ reporter) PMID:37058536
- tbc-8: (Nematoda Life Stage, in situ reporter) PMID:22654674; (Nematoda Life Stage, in situ reporter) PMID:17046742
- tbx-8: (Nematoda Life Stage, in situ reporter) PMID:17606643
- tcer-1: (Nematoda Life Stage, in situ reporter) PMID:19749979
- tdc-1: (L3 larva Ce, in situ reporter) PMID:22901814
- tdp-1: (Nematoda Life Stage, in situ reporter) PMID:22232551
- ten-1: (Nematoda Life Stage, in situ reporter) PMID:18632986
- tent-5: (Nematoda Life Stage, in situ reporter) PMID:15338614
- tes-1: (Nematoda Life Stage, in situ reporter) PMID:15338614
- tiam-1: (Nematoda Life Stage, in situ reporter) PMID:22570618
- tli-1: (Nematoda Life Stage, in situ reporter) PMID:15338614
- tmed-10: (Nematoda Life Stage, in situ reporter) PMID:15338614
- tmed-4: (Nematoda Life Stage, in situ reporter) PMID:15338614
- tmem-131: (Nematoda Life Stage, in situ reporter) PMID:32095531
- tmem-132: (Nematoda Life Stage, in situ reporter) PMID:33726789
- tmem-184: (Nematoda Life Stage, in situ reporter) PMID:23482491
- top-1: (Nematoda Life Stage, immunohistochemistry) PMID:22452997; (Nematoda Life Stage, in situ reporter) PMID:22452997
- tps-1: (Nematoda Life Stage, in situ reporter) PMID:23312285; (Nematoda Life Stage, in situ reporter) PMID:33673074
- tra-1: (L3 larva Ce, expression assay) PMID:29429615; (L4 larva Ce, expression assay) PMID:29429615; 1 more
- tra-3: (Nematoda Life Stage, in situ reporter) PMID:22479198
- trak-1: (Nematoda Life Stage, in situ reporter) PMID:18592415
- tre-2: (Nematoda Life Stage, in situ reporter) PMID:15338614
- tre-4: (Nematoda Life Stage, in situ reporter) PMID:23312285
- trp-1: (Nematoda Life Stage, in situ reporter) PMID:7581455
- trp-2: (Nematoda Life Stage, in situ reporter) PMID:19875417
- trpa-2: (Nematoda Life Stage, in situ reporter) PMID:17606643
- trxr-1: (Nematoda Life Stage, in situ reporter) PMID:21199936
- tsct-1: (L3 larva Ce, in situ reporter) PMID:22901814
- tsn-1: (Nematoda Life Stage, in situ reporter) PMID:15338614
- tsp-12: (Nematoda Life Stage, in situ reporter) PMID:28068334
- tsp-17: (Nematoda Life Stage, in situ reporter) PMID:25474638
- ttbk-3: (Nematoda Life Stage, in situ reporter) PMID:26976437
- ttbk-4 (non-specific serine/threonine protein kinase): (Nematoda Life Stage, in situ reporter) PMID:26976437
- ttbk-5: (Nematoda Life Stage, in situ reporter) PMID:26976437
- ttbk-6: (Nematoda Life Stage, in situ reporter) PMID:26976437
- ttbk-7: (Nematoda Life Stage, in situ reporter) PMID:26976437
- ttc-1: (Nematoda Life Stage, in situ reporter) PMID:23727266
- ttm-5: (Nematoda Life Stage, in situ reporter) PMID:15338614
- ttyh-1: (Nematoda Life Stage, in situ reporter) PMID:15338614
- twf-2: (Nematoda Life Stage, in situ reporter) PMID:15338614
- twk-17 (Potassium channel domain-containing protein): (Nematoda Life Stage, in situ reporter) PMID:11301195
- twk-2: (Nematoda Life Stage, in situ reporter) PMID:11301195
- twk-20: (Nematoda Life Stage, in situ reporter) PMID:11301195
- twk-23: (Nematoda Life Stage, in situ reporter) PMID:11301195
- twk-3: (Nematoda Life Stage, in situ reporter) PMID:11301195
- twk-30: (Nematoda Life Stage, in situ reporter) PMID:15723795
- tyra-3 (G-protein coupled receptors family 1 profile domain-containing protein): (Nematoda Life Stage, in situ reporter) PMID:31462774
- uaf-2: (Nematoda Life Stage, in situ reporter) PMID:15338614
- uba-1: (Nematoda Life Stage, in situ reporter) PMID:21611156
- ubc-1: (Nematoda Life Stage, in situ reporter) PMID:15338614
- ubc-13 (Ubiquitin-conjugating enzyme E2 13): (Nematoda Life Stage, in situ reporter) PMID:29927348
- ubh-1: (Nematoda Life Stage, in situ reporter) PMID:32371398
- ubh-2: (Nematoda Life Stage, in situ reporter) PMID:32371398
- ubh-3: (Nematoda Life Stage, in situ reporter) PMID:32371398
- ubh-4: (Nematoda Life Stage, in situ reporter) PMID:23770237
- ubq-1: (Nematoda Life Stage, in situ reporter) PMID:1315299
- ubr-1 (E3 ubiquitin-protein ligase ubr-1): (Nematoda Life Stage, in situ reporter) PMID:29649217
- ubxn-3: (Nematoda Life Stage, in situ reporter) PMID:17498661
- ucr-2.2 (Peptidase M16 N-terminal domain-containing protein): (Nematoda Life Stage, in situ reporter) PMID:15338614
- ucr-2.3: (Nematoda Life Stage, RNA in situ) PMID:22759833
- uev-1: (Nematoda Life Stage, in situ reporter) PMID:21179194
- ufc-1: (Nematoda Life Stage, in situ reporter) PMID:21611156; (Nematoda Life Stage, in situ reporter) PMID:7581455
- ufd-2: (Nematoda Life Stage, in situ reporter) PMID:15294159
- ufm-1: (Nematoda Life Stage, in situ reporter) PMID:23449979
- uggt-1: (Nematoda Life Stage, in situ reporter) PMID:18458060; (Nematoda Life Stage, in situ reporter) PMID:15338614
- ugt-58: (Nematoda Life Stage, in situ reporter) PMID:15338614; (Nematoda Life Stage, in situ reporter) PMID:17046742
- umps-1: (Nematoda Life Stage, in situ reporter) PMID:19645718; (adult Ce, in situ reporter) PMID:20148972; 1 more
- unc-10: (Nematoda Life Stage, RNA in situ) PMID:31088904
- unc-104 (Kinesin-like protein unc-104): (Nematoda Life Stage, in situ reporter) PMID:15338614; (Nematoda Life Stage, in situ reporter) PMID:30311677
- unc-108: (Nematoda Life Stage, in situ reporter) PMID:18227280; (Nematoda Life Stage, in situ reporter) PMID:18434599; 1 more
- unc-11: (Nematoda Life Stage, expression assay) PMID:33937722
- unc-115: (Nematoda Life Stage, in situ reporter) PMID:9728919
- unc-116: (Nematoda Life Stage, in situ reporter) PMID:15563606
- unc-119: (Nematoda Life Stage, expression assay) PMID:32293562; (Nematoda Life Stage, in situ reporter) PMID:18308937; 2 more
- unc-13 (Phorbol ester/diacylglycerol-binding protein unc-13;Protein kinase C): (Nematoda Life Stage, immunohistochemistry) PMID:11029047; (Nematoda Life Stage, in situ reporter) PMID:15338614
- unc-14: (Nematoda Life Stage, in situ reporter) PMID:9242488; (Nematoda Life Stage, in situ reporter) PMID:28542414
- unc-23: (adult Ce, in situ reporter) PMID:26435886
- unc-25: (Nematoda Life Stage, in situ reporter) PMID:15723795
- unc-26: (Nematoda Life Stage, in situ reporter) PMID:15338614
- unc-31: (Nematoda Life Stage, in situ reporter) PMID:17553987; (Nematoda Life Stage, in situ reporter) PMID:33378642
- unc-33: (Nematoda Life Stage, expression assay) PMID:11493519; (Nematoda Life Stage, in situ reporter) PMID:11493519
- unc-39 (Homeobox protein unc-39): (all stages Ce, in situ reporter) PMID:27855782
- unc-43: (Nematoda Life Stage, in situ reporter) PMID:15338614
- unc-44: (Nematoda Life Stage, expression assay) PMID:32293562
- unc-51: (Nematoda Life Stage, in situ reporter) PMID:7958904
- unc-57: (Nematoda Life Stage, in situ reporter) PMID:14622579; (Nematoda Life Stage, in situ reporter) PMID:15338614
- unc-6: (Nematoda Life Stage, in situ reporter) PMID:20382828
- unc-62: (Nematoda Life Stage, in situ reporter) PMID:23468654; (Nematoda Life Stage, in situ reporter) PMID:17411345
- unc-64 (Syntaxin-1A homolog): (Nematoda Life Stage, in situ reporter) PMID:9614171; (Nematoda Life Stage, RNA in situ) PMID:9442061; 1 more
- unc-68: (Nematoda Life Stage, in situ reporter) PMID:29123133; (Nematoda Life Stage, in situ reporter) PMID:9135117
- unc-7: (Nematoda Life Stage, immunohistochemistry) PMID:19386917
- unc-73: (Nematoda Life Stage, in situ reporter) PMID:16140983
- unc-75: (Nematoda Life Stage, in situ reporter) PMID:12906792
- unc-8: (Nematoda Life Stage, in situ reporter) PMID:17606643
- unc-85: (Nematoda Life Stage, expression assay) PMID:38608859
- unc-86: (Nematoda Life Stage, immunohistochemistry) PMID:2257628; (Nematoda Life Stage, in situ reporter) PMID:29553368
- unc-9: (Nematoda Life Stage, in situ reporter) PMID:16434400
- unc-97 (LIM domain-containing protein unc-97): (Nematoda Life Stage, in situ reporter) PMID:9885243
- utx-1: (Nematoda Life Stage, in situ reporter) PMID:21803287
- vab-1: (Nematoda Life Stage, in situ reporter) PMID:9506518
- vab-2: (Nematoda Life Stage, immunohistochemistry) PMID:10619431; (Nematoda Life Stage, in situ reporter) PMID:10619431
- vab-3: (Nematoda Life Stage, in situ reporter) PMID:23586691
- vang-1: (Nematoda Life Stage, in situ reporter) PMID:21912529
- vav-1 (Protein vav;Protein vav-1): (Nematoda Life Stage, in situ reporter) PMID:16213217
- VC27A7L.1: (Nematoda Life Stage, in situ reporter) PMID:17606643
- vha-12: (Nematoda Life Stage, in situ reporter) PMID:22426883
- vha-15 (putative V-type proton ATPase subunit H 2): (Nematoda Life Stage, in situ reporter) PMID:15338614
- vhp-1: (Nematoda Life Stage, in situ reporter) PMID:15116070
- vig-1: (Nematoda Life Stage, in situ reporter) PMID:18806471
- vps-22: (Nematoda Life Stage, in situ reporter) PMID:32829877
- vps-32.1: (Nematoda Life Stage, in situ reporter) PMID:17046742
- vps-33.1: (Nematoda Life Stage, in situ reporter) PMID:27558849
- vps-35: (Nematoda Life Stage, in situ reporter) PMID:16571624
- vps-45: (Nematoda Life Stage, in situ reporter) PMID:17235359
- vps-51: (Nematoda Life Stage, in situ reporter) PMID:21613545
- vps-52: (Nematoda Life Stage, in situ reporter) PMID:21613545; (Nematoda Life Stage, in situ reporter) PMID:27191843
- vps-53: (Nematoda Life Stage, in situ reporter) PMID:21613545; (Nematoda Life Stage, in situ reporter) PMID:27191843
- vrk-1: (larva Ce, in situ reporter) PMID:32937443; (Nematoda Life Stage, in situ reporter) PMID:19679119; 1 more
- W08F4.3: (Nematoda Life Stage, in situ reporter) PMID:15338614
- wdr-23: (Nematoda Life Stage, in situ reporter) PMID:23555279; (Nematoda Life Stage, in situ reporter) PMID:15338614
- wdr-5.2: (Nematoda Life Stage, in situ reporter) PMID:15338614
- wee-1.3 (Membrane-associated tyrosine- and threonine-specific cdc2-inhibitory kinase wee-1.3): (Nematoda Life Stage, in situ reporter) PMID:12397109
- xbx-1 (Cytoplasmic dynein 2 light intermediate chain 1): (Nematoda Life Stage, in situ reporter) PMID:12802075
- xbx-6: (Nematoda Life Stage, in situ reporter) PMID:15533247
- xpf-1: (Nematoda Life Stage, expression assay) PMID:33440146
- xrep-4: (Nematoda Life Stage, in situ reporter) PMID:28341649
- Y32H12A.8: (Nematoda Life Stage, in situ reporter) PMID:15338614
- Y37E11B.5: (Nematoda Life Stage, in situ reporter) PMID:15338614
- Y38E10A.2: (Nematoda Life Stage, in situ reporter) PMID:15338614
- Y48C3A.1: (Nematoda Life Stage, in situ reporter) PMID:15338614
- Y56A3A.16: (adult Ce, in situ reporter) PMID:30783089
- Y73F8A.5: (Nematoda Life Stage, in situ reporter) PMID:15338614
- yop-1 (Receptor expression-enhancing protein): (Nematoda Life Stage, in situ reporter) PMID:15338614
- zag-1: (Nematoda Life Stage, in situ reporter) PMID:12835394
- zig-1: (Nematoda Life Stage, in situ reporter) PMID:17606643
- zig-4: (Nematoda Life Stage, in situ reporter) PMID:15338614
- zip-10: (Nematoda Life Stage, in situ reporter) PMID:17397820
- zipt-7.1: (Nematoda Life Stage, in situ reporter) PMID:15533247
- ZK686.2: (Nematoda Life Stage, in situ reporter) PMID:17411345
- ZK856.14: (Nematoda Life Stage, in situ reporter) PMID:17606643
- ztf-18: (Nematoda Life Stage, in situ reporter) PMID:11997343
- ztf-26 (C2H2-type domain-containing protein): (Nematoda Life Stage, in situ reporter) PMID:23586691
- ztf-3: (Nematoda Life Stage, in situ reporter) PMID:17606643
- ztf-6: (L1 larva Ce, in situ reporter) PMID:29301976; (L2 larva Ce, in situ reporter) PMID:29301976
- zyx-1: (Nematoda Life Stage, in situ reporter) PMID:25252943; (Nematoda Life Stage, in situ reporter) PMID:18094057; 1 more

Identifier: WBbt:0003679
Parent terms: is a Cell; part of nervous system
Child terms with annotated genes: lateral ganglion right neuron (834); lateral ganglion left neuron (835); interneuron (752); GABAergic neuron (235); retrovesicular ganglion neuron (178); motor neuron (629); pharyngeal neuron (347); preanal ganglion neuron (234); sensory neuron (1198); cloacal neuron (21); dopaminergic neuron (152); head neuron (2579); somatic neuron (1174); tail neuron (1501); ciliated neuron (1197); AUA (55); CAN (113); glutamatergic neuron (187); serotonergic neuron (333); cholinergic neuron (483)
